Organism: Drosophila melanogaster
Source: TFLink, small- and large-scale evidence

Targets (620):
ab abd-A Ac78C Ac78C-RA Ack-like Actn Afg3l2 ago AGO2 Agpat1 Aladin AlaRS-m Alh Alh-RI Alhambra alph alph-RE alpha-Man-IIa Antp Ark-RB Arl4 Art1 Art4 ast ATbp
Atg1 Atg8a Atu aurB bab2 bard bbx BcDNA.GH07921 BcDNA.GH09358 Best2 blot blot-RB blot-RC bmm bnk BobB BORCS6 brat Brd brwl Bsg BTBD9 BtbVII Bulli cad
CAH3 CaMKII cas CDK2AP1 Cdk5alpha CenG1A Cfp1 CG10147 CG10321 CG10438 CG10948 CG10948-RB CG10979 CG11071-RA CG11089 CG11136-RA CG11357 CG11360 CG11362 CG11523 CG11601 CG11699 CG11776-RA CG11885 CG11927
CG11935 CG11964 CG12107 CG12241 CG12391 CG12772-RA CG12863 CG12863-RA CG12974 CG13204 CG13287 CG13287-RA CG13293 CG13603 CG13653 CG13653-RA CG13692 CG13711 CG13716 CG13800-RA CG14185 CG14185-RA CG14292 CG14292-RA CG14322
CG14323 CG14325 CG14478 CG14481 CG14860 CG14926 CG14926-RA CG15160 CG15308 CG15308-RB CG15382 CG15625 CG15747 CG1578 CG1620 CG16717 CG1677 CG16813 CG16815 CG16890 CG17078 CG17233 CG17337-RA CG17838-RE CG17838-RF
CG1910 CG2059 CG2159 CG2201 CG2444 CG2889 CG2915 CG2924 CG30015 CG30183 CG3097 CG31381 CG31381-RA CG31809 CG32043-RC CG32243 CG32306-RD CG32717-RA CG3277 CG32772 CG33111 CG33232-RA CG33786-RA CG33995 CG34015
CG34214 CG34266 CG34317-RA CG34334 CG34346-RD CG34408 CG3919 CG4101 CG42404 CG42488 CG42507 CG42762 CG42775-RA CG43131 CG43725 CG43901 CG44290 CG44838 CG46320 CG4949 CG5004 CG5087 CG5114 CG5116 CG5131
CG5275 CG5558 CG5822 CG5888 CG6340 CG6583 CG6791 CG6937 CG6983 CG7029 CG7382 CG7707 CG7950 CG7985 CG8142 CG8773 CG9391 CG9399 CG9485 CG9577 CG9663 CG9784 CG9863 CG9921 CG9948
CheB93a chif chn Chpf Chsy CIAPIN1 cib cic Ciz1 cl Clamp Clc cmb cnc Cndp2 corn Corp corto COX5A cpa Cph croc crok Csp csw
CycB3 Cyp4g1 Cyp6d5 dac Dark dco DCP2 Deaf1 DEF8 Dek Dek-RC Diap1 dikar DIP1 DIP1-RB disco-r DMAP1 Dp Dp1 Dph2 dpp dpr4 Drak Drat Dref
drm dsh Dsp1 dup E(spl)m4-BFM E(spl)malpha-BFM E(z) eas east east-RB Eato Ect3 Egfr eIF4G1 eIF4G2 eIF4H1 Eip93F Elba2 emc en EndoA Ephrin eRF1 esg Esp
eve ewg fand fdl Fibp Fim Fim-RC Fim-RD Fitm fliI FoxK fry fs(1)h Fs(2)Ket ftz fzr Gasp gcm2 GCS2beta gish Gli glo Gp150 Gp150-RC Gprk2
Gr5a gro Grp170 Gug gw hb heca Hel25E heph Hex-A hkb HmgD Hmt4-20 Hrb27C Hrb98DE hry Hsc70-4 hydra hydra-RB hydra-RC hyx hzg IFT46 Ilp3 imd
Imp Indy insv Invadolysin iPLA2-VIA Ir60b ITP itpl1 itpl2 jigr1 jing KdelR kdn kibra kkv kkv-RC Klp10A kni Kr KrT95D ktub l(1)sc Lam larp lawc
Ldh Letm1 LeuRS-m lilli Lim1 lin-28 link Lnk lobo lola lov Lrt Mabi mAChR-A mam mamo mamo-RC mars mas Mat89Ba mbc mbc-RA Mcm5 MED24 MED6
mei-P26 MESR4 MESR4-RB Mettl3 mGluR MICU1 mid milt mip40 mirr mRpL2 mRpL2-RA mRpL43 mRpL52 mRpS31 mRpS6 msb1l Msp300 MTA1-like mth Mgtor muc mxt Myo10A mys
Naa80 nab Naprt ncm ND-13A ND-20 ND-49 ND-B16.6 Nek2 nero NetA neur Nhe1 Nhe3 NimC4 Nin noc nocte Nrt nrv2 Nsun5 nub Nup98-96 oc orion
Orp8 p47 Paip1 Panx Patsas Pde11 Pdk1 peb Pex19 Pfrx Pfrx-RA ph-p Phf7 Pif1A Pif1B Plc21C PNPase pnr pnt DNApol-epsilon-RA DNApol-epsilon PolE1 Polr2A Polr2G Polr3K Pop5
Ppa pre-mod(mdg4)-AB pre-mod(mdg4)-AD pre-mod(mdg4)-AE pre-mod(mdg4)-C pre-mod(mdg4)-E pre-mod(mdg4)-U pre-mod(mdg4)-V pre-mod(mdg4)-W pre-mod(mdg4)-X pre-mod(mdg4)-Y pros Psc PSMG1 psq Pten Ptpmeg pum Pur-alpha pyd pyd-RJ PyK pzg Rac2 RanBPM
ras Rbbp5 Rbp2-RB Reph retn Rga Rgl Rh5 RhoGAPp190 rib Ripalpha Rme-8 Rme-8-RA RN-tre Rnf146 Roc1a rod RpL13 RpL18A RpL22 RpL7 Rpn8 Rpp14a rpr RpS5a
Rubicon rudhira run S6kII salm salr Sam-S Sap130 Sbds sca scb Scgalpha scny scyl SdhAL sdt sdt-RB Sec23 Sema1b Ser Set1 Set8 sgg shep shn
shn-RC SIDL sif simj siz skd SkpA sli Slik SmB smg SNF4Agamma Sox102F Sox21a spir spn-A sqd sqz SRPK SRPK-RA SRPK-RB SRPK-RC Stam Stat92E stwl
sty Su(H) Su(P) Su(z)2 Svil Sxl Synd Syp TAF1B Tailor tal-1A tal-2A tal-3A tal-AA Tango5 Task7 Tdrd3 Ten-a TfAP-2 ThrRS Tis11 TM9SF2 tna tna-RB toc
toc-RF toy TpnC73F trbd Tre1 Treh Trf4-1 trh Trl Trp1 Trp1-RB Trx2 Tsp42Ed Tsp42Ee tty Ubc2 Ubc6 Ubx Ucp4A Ufm1 Ugt316A1 Unr usp Usp5 velo
vfl-RB vg Vml wake wb wb-RB Wbp2 wcy wech x16 XNP Xrp1 yellow-e2 yellow-e2-RA yin zen zen2 zfh1 zld

Transcription factor: hb (hunchback)
